# DKC1

Organism: Homo sapiens
Source: miEAA, miRTarBase mature

microRNAs (3):
- hsa-miR-124-3p
- hsa-miR-16-5p
- hsa-miR-935
